# D-sorbitol catabolic process

Organism: Bos taurus
Source: Gene Ontology annotations
Aspect: biological process
Evidence codes: IBA biological aspect of ancestor

The chemical reactions and pathways resulting in the breakdown of sorbitol (D-glucitol), one of the ten stereoisomeric hexitols. It can be derived from glucose by reduction of the aldehyde group.

Genes annotated directly (1):
- SORD (sorbitol dehydrogenase): involved in, IBA

Identifier: GO:0006062
Synonyms: sorbitol breakdown; sorbitol catabolism; sorbitol degradation
Parent terms: is a D-sorbitol metabolic process; is a hexitol catabolic process
